GO term: UDP-glucuronate decarboxylase activity
Species: Xenopus laevis
Database: Gene Ontology annotations
Description: Catalysis of the reaction: H+ + UDP-alpha-D-glucuronate = CO2 + UDP-alpha-D-xylose.
Identifier: GO:0048040
Synonyms: UDP-glucuronic acid decarboxylase activity
Parent terms: is a carboxy-lyase activity
Aspect: molecular function
Evidence codes: IEA electronic annotation

Genes annotated directly (2):
- uxs1.L (UDP-glucuronate decarboxylase 1 L homeolog): enables, IEA
- uxs1.S (UDP-glucuronate decarboxylase 1 S homeolog): enables, IEA
